ATOSIBAN
Homo sapiens, DGIdb

Targets (4):
- AVPR1A (arginine vasopressin receptor 1A): inhibitor; GuideToPharmacology, TTD
- AVPR1B (arginine vasopressin receptor 1B): inhibitor; GuideToPharmacology, TTD
- AVPR2 (arginine vasopressin receptor 2): inhibitor; GuideToPharmacology, TTD
- OXTR (oxytocin receptor): inhibitor; ChEMBL, GuideToPharmacology, TTD
